AKAP4 (Homo sapiens): relations recorded in curated interaction databases

AKAP4 interacts with AKAP3 (BioGRID/HPRD) [PMID 12606363]; FSIP1 (BioGRID/HPRD) [PMID 12606363]; FSIP2 (BioGRID) [PMID 12606363]; PPP1CC (IntAct) [PMID 27913189]; PRKAR1A (BioGRID/HPRD) [PMID 9852104, 12606363]; PRKAR2A (BioGRID) [PMID 9852104]; PRKAR2B (HPRD) [PMID 9852104].